# Blood Cells

Organism: Homo sapiens
Source: miEAA, miRWalk Organs mature

microRNAs (6):
- hsa-miR-92a-3p
- hsa-miR-19b-3p
- hsa-miR-20a-5p
- hsa-miR-520h
- hsa-miR-214-3p
- hsa-miR-148a-3p
